# towards

Organism: Homo sapiens
Source: Harmonizome dataset GeneRIF Biological Term Annotations
Set type: biological term
Association: gene-biological term associations from literature-supported statements describing functions of genes
Measurement: association by literature curation

Genes (449):
ABL1, ACACB, ACAD10, ACAD11, ACE, ACKR3, ACOT11, ACP2, ACSL4, ACTA2, ACTN3, ADAMTS13, ADCYAP1, ADCYAP1R1, ADIPOQ, AEBP1, AFP, AICDA, ALOX12, ALOX15, APEX1, APOA1, APOE, APP, AR,
ARL8A, ATAT1, ATP13A2, AURKA, AURKB, BACE1, BCL2, BCL2L1, BCL2L11, BCR, BECN1, BHLHE40, BIRC5, BLOC1S2, BMP4, BMP7, BRCA1, BRCA2, BSG, CASP3, CASP8, CASQ2, CAT, CCKBR, CCL17,
CCL19, CCL2, CCL20, CCL21, CCL22, CCL5, CCN1, CCN2, CCNB1, CCR2, CCR5, CD200, CD226, CD24, CD27, CD34, CD4, CD44, CD86, CDC42, CDH1, CDK2, CDK4, CDKN1A, CDKN2A,
CDNF, CDR2, CEBPA, CGA, CGB5, CHEK2, CHFR, CLDN3, CLDN4, CLEC4G, CLEC4M, CLEC7A, COL10A1, COL1A2, COL4A5, COMMD1, COMT, CPB2, CRADD, CRAT, CRIPTO, CRP, CRYAB, CSF3, CSF3R,
CSNK2A1, CSPG4, CTCFL, CX3CL1, CX3CR1, CXADR, CXCL10, CXCL12, CXCL8, CXCR3, CXCR4, CYBB, CYP19A1, CYP1A1, CYP27A1, CYP2B6, CYP2C19, CYP2C9, CYP2D6, CYP2E1, CYP3A4, CYP3A43, CYP51A1, DBH, DDB2,
DLX5, DNAAF4, DNMT1, DNMT3A, DNMT3B, DRD1, DRD2, DRD4, DTNBP1, EDN1, EFEMP1, EGFR, EGR1, ENO2, EPHX1, EPO, ERBB2, ERBB4, ESR1, ETFA, ETV6, EZH2, EZR, F3, F5,
FAAH, FBLN1, FBXW7, FCER1A, FEV, FGF16, FGFR2, FKBP5, FLG, FLT1, FMOD, FMR1, FOXL2, G6PD, GAST, GATA6, GDAP1, GFPT2, GHRL, GJA3, GNAS, GNRH1, GPBAR1, GPER1, GRK2,
GRK4, GSK3B, GSTA1, GSTM1, GSTP1, GSTT1, HAMP, HCAR2, HCN2, HDAC1, HDAC2, HFE, HIF1A, HLA-B, HLA-C, HLA-DPB1, HLA-E, HMGCL, HNF4A, HOTAIR, HP, HRH3, HRH4, HSPA1A, HSPB1,
HTR2A, HTR7, HTT, ICAM1, IDE, IDO1, IFNA1, IFNGR1, IFNL3, IL10, IL10RA, IL10RB, IL13, IL17A, IL1B, IL1RN, IL2, IL22, IL23A, IL3, IL4, IL6, IL6R, IL6ST, ILK,
INHA, INS, IRAK1, ITGAL, ITGAV, ITGB3, ITPA, ITSN1, JAK2, JAK3, JMJD1C, KAT7, KATNA1, KCNH2, KCNQ1, KDM3A, KDM4A, KDM8, KDR, KIR2DL2, KIT, KLF4, KLK3, KLK5, KLRC1,
KLRD1, KLRG1, KLRK1, KMO, KMT2A, KRAS, KRT14, KRT16, LATS1, LCN2, LGALS3, LPL, MAOA, MAP2, MAP4K1, MAPK8, MAPT, MBL2, MDM2, MDM4, MECP2, MIR205, MIR221, MMP2, MMP28,
MMP9, MRTFA, MSRA, MSX2, MTBP, MTM1, MUC1, MUTYH, MYC, NAMPT, NCAM1, NCR1, NCR2, NFKB1, NKX2-5, NLRP10, NOD2, NOG, NOX4, NPPB, NPY, NQO2, OBP2A, ORC2, OXTR,
PACRG, PADI6, PAH, PAPPA, PCNA, PDCD1, PDE4DIP, PDGFRB, PDIA6, PDPN, PDYN, PEBP1, PEX19, PF4, PF4V1, PGR, PI16, PIK3CA, PIK3CG, PIN1, PINK1, PLAAT1, PLAU, PLAUR, PNP,
PNPLA3, POLD2, POLD3, PON1, PPARD, PPARG, PPP1R13L, PPP1R1B, PPP1R3A, PRCC, PRF1, PRKCA, PRKCB, PRKDC, PRKN, PROK2, PRSS2, PSCA, PTGDS, PTGS1, PTGS2, PTPN2, PTPN22, PTPN6, PTPRC,
PTPRJ, PTPRQ, PTTG1, RABL6, RAC1, RAN, RAP2A, RASSF1, RBP4, RELN, RHO, RHOBTB2, RLN3, RTN1, RXFP4, RXRG, S100A7, SAA1, SCGB1A1, SCOC, SCRIB, SERPINA1, SERPINE1, SHH, SIRT1,
SLC19A3, SLC22A4, SLC22A5, SLC30A8, SLC6A3, SLC6A4, SLX4, SNAP25, SNCA, SNTG1, SOCS3, SP7, SPINK9, SPP1, SPTBN5, STAT3, STEAP1, STYK1, SUMO1, SYN3, TARDBP, TBCE, TFE3, TGFB1, TGFB2,
TH, TKTL1, TLR2, TLR4, TLR9, TNF, TNFRSF11A, TNFRSF11B, TNFRSF1A, TNFRSF1B, TNFSF10, TNFSF11, TOP2A, TP53, TP63, TPH1, TPM1, TRAF4, TRAF6, TRIM22, TSC1, TSC2, TSHR, TSLP, TSN,
TXNDC12, TXNDC5, TYMP, UMPS, USH1G, VAV1, VDR, VEGFA, VHL, VKORC1, VPS29, WAC, WAS, XCR1, XIAP, XPA, XPC, XRCC1, XRCC3, XRCC4, YBX1, YTHDC1, ZAP70, ZDHHC17
